regulation of nitrogen compound metabolic process (GO:0051171)
Mus musculus, miEAA, GO Annotations indirect mature

microRNAs (4):
mmu-miR-425-5p mmu-miR-30e-5p mmu-miR-26a-5p mmu-miR-143-5p
